CDC42EP4
Homo sapiens, Harmonizome dataset Pathway Commons Protein-Protein Interactions

CDC42 effector protein (Rho GTPase binding) 4. The product of this gene is a member of the CDC42-binding protein family. Members of this family interact with Rho family GTPases and regulate the organization of the actin cytoskeleton. This protein has been shown to bind both CDC42 and TC10 GTPases in a GTP-dependent manner. When overexpressed in fibroblasts, this protein was able to induce pseudopodia formation, which suggested a role in inducing actin filament assembly and cell shape control. [provided by RefSeq, Jul 2008] (NCBI Entrez Gene Database, 23580)

Link: http://www.ncbi.nlm.nih.gov/gene/23580
Set type: interacting protein
Association: protein-protein associations from low-throughput or high-throughput protein-protein interaction data
Measurement: association by data aggregation

Genes (13):
SRPK2, LNX1, APP, POLR3H, WDR6, CDC42, VCP, RHOQ, TGFBR1, SRPK1, UBC, ELAVL1, NRF1
